abnormal apoptosis
Rattus norvegicus, Rat Genome Database, Mammalian Phenotype annotations

excessive or absent cell death in a particular tissue or cell type

Identifier: MP:0001648
Parent terms: is a abnormal programmed cell death
Child terms with annotated genes: abnormal neuron apoptosis (2); abnormal cardiomyocyte apoptosis (2); increased apoptosis (9); decreased apoptosis (4); abnormal retina apoptosis (3); abnormal T cell apoptosis (1); abnormal male germ cell apoptosis (2); abnormal kidney apoptosis (1)

Genes whose perturbation gives this phenotype (1):
- Crh (corticotropin releasing hormone): PMID:11908464

Further genes annotated to more specific terms (14):
Ccdc39, Cryba1, Ctns, Ednrb, Hras, Il1rl2, Pde6b, Pon1, Psen1, Snca, Tbc1d1, Tp53, Ubd, Wwox
